Organism: Homo sapiens
Source: TFLink, small- and large-scale evidence (part 1 of 4)

Targets (11299):
A1BG, A2M, AAAS, AACS, AADAT, AAGAB, AAK1, AAMDC, AAMP, AANAT, AAR2, AARS1, AARS2, AARSD1, AASDH, AASDHPPT, AASS, AATF, ABAT, ABCA1, ABCA2, ABCA3, ABCA4, ABCA5, ABCA6,
ABCA7, ABCB10, ABCB6, ABCB7, ABCB8, ABCB9, ABCC1, ABCC10, ABCC11, ABCC2, ABCC3, ABCC5, ABCC8, ABCD1, ABCD3, ABCD4, ABCE1, ABCF1, ABCF2, ABCF3, ABCG1, ABCG5, ABHD1, ABHD10, ABHD11,
ABHD12, ABHD13, ABHD14A, ABHD14A-ACY1, ABHD14B, ABHD15, ABHD16A, ABHD17A, ABHD17B, ABHD18, ABHD2, ABHD3, ABHD4, ABHD5, ABHD6, ABHD8, ABI1, ABI2, ABITRAM, ABL1, ABL2, ABLIM2, ABRAXAS1, ABRAXAS2, ABT1,
ABTB1, ABTB2, ABTB3, ACAA1, ACAA2, ACACA, ACACB, ACAD10, ACAD8, ACAD9, ACADM, ACADS, ACADSB, ACADVL, ACAP2, ACAP3, ACAT1, ACBD3, ACBD4, ACBD5, ACBD6, ACD, ACE, ACER2, ACER3,
ACHE, ACIN1, ACKR1, ACKR2, ACKR3, ACLY, ACO1, ACO2, ACOT1, ACOT11, ACOT13, ACOT2, ACOT7, ACOT8, ACOX1, ACOX2, ACOX3, ACP1, ACP2, ACP6, ACRBP, ACSF2, ACSF3, ACSL3, ACSL4,
ACSL5, ACSL6, ACSM3, ACSM4, ACSM5, ACSS1, ACSS2, ACTB, ACTG1, ACTL10, ACTL6A, ACTMAP, ACTN1, ACTN3, ACTN4, ACTR10, ACTR1A, ACTR1B, ACTR2, ACTR3, ACTR3B, ACTR3C, ACTR5, ACTR6, ACTR8,
ACVR1, ACVR1B, ACVR1C, ACVR2A, ACVR2B, ACVRL1, ACY1, ACYP1, ACYP2, ADAM10, ADAM11, ADAM15, ADAM17, ADAM22, ADAM28, ADAM8, ADAM9, ADAMTS1, ADAMTS10, ADAMTS17, ADAMTS3, ADAMTS5, ADAMTS7, ADAMTS9, ADAMTSL4,
ADAP1, ADAP2, ADAR, ADARB1, ADAT1, ADAT2, ADAT3, ADCK1, ADCK2, ADCK5, ADCY10, ADCY5, ADCY6, ADCY7, ADCY9, ADD1, ADD2, ADD3, ADGRA3, ADGRB3, ADGRD1, ADGRE3, ADGRE5, ADGRF3, ADGRG3,
ADGRG6, ADGRG7, ADGRL1, ADH4, ADH5, ADH6, ADHFE1, ADI1, ADIPOR1, ADIPOR2, ADK, ADM, ADM2, ADNP, ADNP2, ADO, ADORA2A, ADPGK, ADPRHL1, ADPRM, ADPRS, ADRA1D, ADRA2B, ADRA2C, ADRM1,
ADSL, ADSS1, ADTRP, AEBP1, AEBP2, AEN, AFAP1L1, AFDN, AFF1, AFF4, AFG1L, AFG2A, AFG2B, AFG3L2, AFMID, AFP, AFTPH, AGA, AGAP1, AGAP3, AGBL2, AGBL3, AGBL5, AGER, AGFG1,
AGFG2, AGGF1, AGK, AGL, AGMAT, AGO1, AGO2, AGO3, AGO4, AGPAT1, AGPAT2, AGPAT3, AGPAT4, AGPAT5, AGPS, AGRN, AGT, AGTPBP1, AGTRAP, AGXT, AHCTF1, AHCY, AHCYL1, AHCYL2, AHDC1,
AHI1, AHNAK, AHNAK2, AHR, AHSA1, AHSA2P, AHSG, AHSP, AIDA, AIF1L, AIFM1, AIFM2, AIFM3, AIG1, AIM2, AIMP2, AIP, AIRIM, AJAP1, AJM1, AJUBA, AK1, AK2, AK3, AK4,
AK6, AK7, AK9, AKAP1, AKAP10, AKAP11, AKAP13, AKAP17A, AKAP19, AKAP3, AKAP5, AKAP7, AKAP8, AKAP8L, AKAP9, AKIP1, AKIRIN1, AKIRIN2, AKNAD1, AKR1A1, AKR1C1, AKR1C3, AKR1D1, AKR7A2, AKT1,
AKT1S1, AKT2, AKTIP, ALAD, ALAS1, ALB, ALCAM, ALDH16A1, ALDH18A1, ALDH1A2, ALDH1B1, ALDH1L2, ALDH2, ALDH3A1, ALDH3A2, ALDH4A1, ALDH5A1, ALDH6A1, ALDH9A1, ALDOA, ALDOC, ALG1, ALG10, ALG10B, ALG11,
ALG12, ALG13, ALG14, ALG1L1P, ALG2, ALG3, ALG5, ALG6, ALG8, ALG9, ALKAL2, ALKBH1, ALKBH2, ALKBH3, ALKBH4, ALKBH5, ALKBH7, ALKBH8, ALMS1, ALOX5AP, ALOXE3, ALPK1, ALPK2, ALPL, ALS2,
ALYREF, AMACR, AMBP, AMBRA1, AMD1, AMDHD1, AMDHD2, AMER1, AMER3, AMFR, AMHR2, AMN, AMN1, AMOTL2, AMPD3, AMT, AMZ2, ANAPC1, ANAPC10, ANAPC11, ANAPC13, ANAPC15, ANAPC16, ANAPC2, ANAPC4,
ANAPC5, ANAPC7, ANG, ANGEL1, ANGEL2, ANGPTL1, ANGPTL4, ANGPTL8, ANK1, ANK3, ANKAR, ANKEF1, ANKFY1, ANKH, ANKHD1, ANKHD1-EIF4EBP3, ANKIB1, ANKLE2, ANKMY1, ANKMY2, ANKRA2, ANKRD1, ANKRD10, ANKRD11, ANKRD12,
ANKRD13A, ANKRD13B, ANKRD13C, ANKRD13C-DT, ANKRD13D, ANKRD16, ANKRD17, ANKRD23, ANKRD24, ANKRD26, ANKRD28, ANKRD31, ANKRD33, ANKRD34A, ANKRD36, ANKRD36B, ANKRD37, ANKRD39, ANKRD40, ANKRD42, ANKRD45, ANKRD46, ANKRD50, ANKRD52, ANKRD53,
ANKRD54, ANKRD6, ANKRD9, ANKS1A, ANKS1B, ANKS3, ANKS6, ANKUB1, ANKZF1, ANLN, ANO10, ANO5, ANO6, ANO7, ANO8, ANO9, ANP32A, ANP32B, ANP32E, ANPEP, ANTKMT, ANTXR1, ANTXR2, ANXA1, ANXA11,
ANXA2, ANXA2R, ANXA4, ANXA5, ANXA6, ANXA7, ANXA9, AOC1, AOPEP, AOX1, AP1AR, AP1B1, AP1G1, AP1G2, AP1M1, AP1M2, AP1S1, AP1S2, AP1S3, AP2A1, AP2A2, AP2B1, AP2M1, AP2S1, AP3B1,
AP3B2, AP3D1, AP3M1, AP3M2, AP3S1, AP3S2, AP4B1, AP4E1, AP4M1, AP4S1, AP5B1, AP5M1, AP5S1, AP5Z1, APAF1, APBA3, APBB2, APBB3, APC, APC2, APCDD1, APCDD1L, APEH, APEX1, APEX2,
APH1A, API5, APIP, APLF, APLNR, APLP2, APMAP, APOA1, APOA2, APOA5, APOB, APOBEC3C, APOBEC3D, APOC1, APOC2, APOC3, APOC4, APOD, APOE, APOH, APOL1, APOL2, APOL6, APOLD1, APOM,
APP, APPBP2, APPL1, APPL2, APRT, APTX, AQP10, AQP3, AQP7, AQP8, AQR, ARAP1, ARAP3, ARB2A, ARC, ARCN1, AREL1, ARF1, ARF3, ARF4, ARF5, ARF6, ARFGAP1, ARFGAP2, ARFGAP3,
ARFGEF1, ARFGEF2, ARFGEF3, ARFIP1, ARFIP2, ARFRP1, ARG1, ARG2, ARGLU1, ARHGAP1, ARHGAP11B, ARHGAP12, ARHGAP18, ARHGAP19, ARHGAP21, ARHGAP22, ARHGAP23, ARHGAP24, ARHGAP26, ARHGAP28, ARHGAP29, ARHGAP32, ARHGAP33, ARHGAP4, ARHGAP42,
ARHGAP5, ARHGAP9, ARHGDIA, ARHGEF1, ARHGEF10L, ARHGEF11, ARHGEF12, ARHGEF16, ARHGEF17, ARHGEF18, ARHGEF19, ARHGEF2, ARHGEF25, ARHGEF26, ARHGEF28, ARHGEF3, ARHGEF37, ARHGEF40, ARHGEF7, ARID1A, ARID1B, ARID2, ARID3A, ARID3B, ARID4A,
ARID4B, ARID5A, ARID5B, ARIH1, ARIH2, ARL1, ARL13B, ARL14EP, ARL14EPL, ARL15, ARL16, ARL2, ARL2-SNX15, ARL2BP, ARL3, ARL4A, ARL4D, ARL5A, ARL5B, ARL6, ARL6IP1, ARL6IP4, ARL6IP6, ARL8A, ARL8B,
ARMC1, ARMC10, ARMC2, ARMC3, ARMC5, ARMC6, ARMC7, ARMC8, ARMC9, ARMCX3, ARMH1, ARMH3, ARMH4, ARNT, ARPC1A, ARPC1B, ARPC2, ARPC3, ARPC4, ARPC4-TTLL3, ARPC5, ARPC5L, ARPIN, ARPIN-AP3S2, ARRB1,
ARRB2, ARRDC1, ARRDC2, ARRDC3, ARRDC4, ARRDC5, ARSA, ARSB, ARSD, ARSF, ARSK, ART4, ART5, ARV1, ARVCF, AS3MT, ASAH1, ASAH2, ASAH2B, ASAP1, ASAP2, ASAP3, ASB1, ASB12, ASB13,
ASB16, ASB3, ASB6, ASB7, ASCC1, ASCC2, ASCC3, ASDURF, ASF1A, ASF1B, ASGR1, ASGR2, ASH1L, ASH2L, ASIC1, ASIC4, ASL, ASMTL, ASNS, ASNSD1, ASPDH, ASPH, ASPHD1, ASPNAT, ASPSCR1,
ASRGL1, ASS1, ASXL1, ASXL2, ATAD2, ATAD2B, ATAD3A, ATAD3B, ATAD3C, ATAD5, ATAT1, ATE1, ATF1, ATF2, ATF3, ATF4, ATF5, ATF6, ATF6B, ATF7, ATF7-NPFF, ATF7IP2, ATG10, ATG101, ATG12,
ATG13, ATG14, ATG16L2, ATG2A, ATG3, ATG4B, ATG4C, ATG4D, ATG5, ATG7, ATG9A, ATG9B, ATIC, ATL1, ATL2, ATM, ATMIN, ATOH8, ATOSA, ATOSB, ATOX1, ATP11A, ATP11B, ATP13A1, ATP13A2,
ATP13A3, ATP13A4, ATP1A1, ATP1B1, ATP1B2, ATP1B3, ATP23, ATP2A2, ATP2A3, ATP2B1, ATP2B4, ATP2C1, ATP5F1A, ATP5F1B, ATP5F1C, ATP5F1D, ATP5F1E, ATP5IF1, ATP5MC1, ATP5MC2, ATP5MC3, ATP5ME, ATP5MF, ATP5MF-PTCD1, ATP5MGL,
ATP5MJ, ATP5MK, ATP5PB, ATP5PD, ATP5PF, ATP5PO, ATP6AP1, ATP6AP1L, ATP6AP2, ATP6V0A1, ATP6V0A2, ATP6V0B, ATP6V0C, ATP6V0D1, ATP6V0E1, ATP6V0E2, ATP6V1A, ATP6V1B2, ATP6V1C1, ATP6V1D, ATP6V1E2, ATP6V1F, ATP6V1G1, ATP6V1G2, ATP6V1G2-DDX39B,
ATP6V1H, ATP7A, ATP7B, ATP8A1, ATP8A2, ATP8B1, ATP8B2, ATP8B3, ATP9B, ATPAF2, ATPSCKMT, ATR, ATRAID, ATRIP, ATRN, ATRX, ATXN1, ATXN10, ATXN1L, ATXN2, ATXN2L, ATXN3, ATXN7, ATXN7L1, ATXN7L2,
ATXN7L3, ATXN7L3B, AUH, AUNIP, AUP1, AURKA, AURKAIP1, AURKB, AUTS2, AVEN, AVIL, AVL9, AVPI1, AVPR2, AXDND1, AXIN1, AXIN2, AXL, AZI2, AZIN1, AZIN2, AZU1, B2M, B3GALNT2, B3GALT4,
B3GALT6, B3GAT3, B3GLCT, B3GNT2, B3GNT8, B4GALNT4, B4GALT1, B4GALT2, B4GALT3, B4GALT4, B4GALT5, B4GALT7, B4GAT1, B9D1, BABAM2, BACE1, BACH2, BAD, BAG1, BAG2, BAG3, BAG4, BAG5, BAG6, BAHCC1,
BAHD1, BAIAP2, BAIAP2L1, BAIAP2L2, BAIAP3, BAK1, BAMBI, BANF1, BANP, BAP1, BAP18, BARD1, BARHL1, BATF2, BATF3, BAX, BAZ1B, BAZ2A, BAZ2B, BBC3, BBIP1, BBLN, BBOF1, BBS1, BBS10,
BBS2, BBS4, BBS5, BBS7, BBS9, BBX, BCAM, BCAN, BCAP29, BCAP31, BCAR1, BCAR3, BCAS2, BCAS3, BCAS4, BCAT1, BCAT2, BCCIP, BCDIN3D, BCKDHA, BCKDHB, BCKDK, BCL10, BCL2, BCL2A1,
BCL2L1, BCL2L11, BCL2L12, BCL2L13, BCL2L2, BCL3, BCL6, BCL7B, BCL7C, BCL9L, BCLAF1, BCOR, BCORL1, BCR, BDH1, BDH2, BDP1, BECN1, BEND3, BEND6, BEND7, BEST1, BET1L, BFAR, BFSP1,
BHLHA15, BHLHE40, BHLHE41, BHMT2, BICC1, BICD1, BICD2, BICDL1, BICDL2, BICRA, BICRAL, BID, BIN1, BIRC2, BIRC5, BIRC6, BIVM, BIVM-ERCC5, BKGD, BLCAP, BLM, BLMH, BLOC1S1, BLOC1S2, BLOC1S3,
BLOC1S4, BLOC1S5, BLOC1S5-TXNDC5, BLOC1S6, BLTP1, BLTP2, BLTP3A, BLTP3B, BLVRA, BLVRB, BMAL2, BMERB1, BMF, BMI1, BMP1, BMP2K, BMP4, BMP8B, BMPR1A, BMPR2, BMS1, BMX, BNC2, BNIP1, BNIP2,
BNIP3, BNIP3L, BOD1, BOD1L1, BOLA1, BOLA3, BOP1, BORA, BORCS5, BORCS6, BORCS7, BORCS7-ASMT, BORCS8, BPGM, BPHL, BPIFB2, BPNT1, BPNT2, BPTF, BRAF, BRAP, BRAT1, BRCA1, BRCA2, BRCC3,
BRD1, BRD10, BRD2, BRD3, BRD3OS, BRD4, BRD7, BRD8, BRD9, BRF1, BRF2, BRI3, BRI3BP, BRICD5, BRIP1, BRIX1, BRK1, BRMS1L, BROX, BRPF1, BRPF3, BRSK1, BRWD1, BRWD3, BSCL2,
BSDC1, BSG, BSN, BST2, BTAF1, BTBD1, BTBD10, BTBD19, BTBD2, BTBD7, BTF3, BTF3L4, BTG1, BTG2, BTG3, BTK, BTRC, BUB1, BUB1B, BUB3, BUD13, BUD23, BUD31, BYSL, BZW1,
BZW2, C10orf143, C10orf67, C11orf21, C11orf24, C11orf42, C11orf65, C11orf68, C11orf71, C11orf91, C11orf98, C12orf57, C12orf60, C12orf76, C14orf119, C14orf93, C15orf40, C15orf61, C15orf62, C16orf46, C16orf86, C16orf95, C17orf100, C17orf107, C17orf58,
C17orf75, C18orf21, C18orf32, C18orf54, C19orf12, C19orf25, C19orf33, C19orf38, C19orf44, C19orf47, C19orf48P, C19orf53, C19orf67, C19orf73, C1D, C1GALT1, C1GALT1C1, C1orf105, C1orf122, C1orf159, C1orf167, C1orf174, C1orf21, C1orf232, C1orf50,
C1orf52, C1orf53, C1orf56, C1orf74, C1QL1, C1QL4, C1QTNF12, C1QTNF6, C1RL, C1S, C2, C20orf141, C20orf144, C20orf96, C21orf58, C21orf91, C22orf23, C22orf39, C22orf46P, C2CD2, C2CD2L, C2CD3, C2CD4A, C2CD4C, C2CD5,
C2orf15, C2orf42, C2orf68, C2orf69, C2orf72, C2orf76, C2orf81, C2orf92, C3, C3orf38, C3orf86P, C4BPA, C4orf33, C4orf36, C4orf46, C5, C5orf15, C5orf22, C5orf24, C5orf34, C5orf46, C5orf47, C5orf63, C6orf120, C6orf132,
C6orf136, C6orf47, C6orf52, C6orf62, C7orf25, C8G, C8orf33, C8orf44, C8orf58, C8orf76, C8orf82, C9, C9orf43, C9orf72, C9orf78, C9orf85, CA1, CA11, CA12, CA13, CA14, CA5A, CA8, CA9, CAAP1,
CAB39, CAB39L, CABLES1, CABLES2, CABP1, CACFD1, CACNA1D, CACNA2D4, CACNB1, CACNB3, CACTIN, CACUL1, CACYBP, CAD, CADM1, CADM4, CADPS2, CAGE1, CALCB, CALCOCO1, CALCOCO2, CALCRL, CALD1, CALHM5, CALM1,
CALM2, CALM3, CALML5, CALR, CALR3, CALU, CAMK1, CAMK1D, CAMK2B, CAMK2D, CAMK2G, CAMK2N1, CAMK2N2, CAMKMT, CAMLG, CAMP, CAMSAP1, CAMSAP2, CAMSAP3, CAMTA1, CAMTA2, CAND1, CANT1, CANX, CAP1,
CAP2, CAPG, CAPN1, CAPN10, CAPN11, CAPN15, CAPN5, CAPN7, CAPNS1, CAPRIN1, CAPRIN2, CAPS, CAPS2, CAPZA1, CAPZA2, CAPZB, CARD10, CARD11, CARD14, CARD16, CARD19, CARD8, CARF, CARHSP1, CARINH,
CARM1, CARMIL2, CARMIL3, CARNMT1, CARS1, CARS2, CASC3, CASD1, CASK, CASKIN2, CASP1, CASP10, CASP2, CASP3, CASP4, CASP8, CASP9, CASS4, CAST, CASTOR3P, CASZ1, CAT, CATIP, CATSPERB, CATSPERD,
CATSPERG, CBARP, CBFA2T2, CBFA2T3, CBFB, CBL, CBLB, CBLL1, CBLN3, CBR1, CBR4, CBX1, CBX2, CBX3, CBX4, CBX5, CBX6, CBX7, CBX8, CBY1, CC2D1B, CCAR1, CCAR2, CCDC102A, CCDC102B,
CCDC106, CCDC107, CCDC112, CCDC117, CCDC12, CCDC120, CCDC121, CCDC122, CCDC124, CCDC125, CCDC126, CCDC127, CCDC134, CCDC137, CCDC138, CCDC14, CCDC142, CCDC144NL, CCDC146, CCDC148, CCDC149, CCDC15, CCDC150, CCDC157, CCDC159,
CCDC163, CCDC169, CCDC170, CCDC171, CCDC174, CCDC18, CCDC183, CCDC186, CCDC191, CCDC196, CCDC25, CCDC27, CCDC28A, CCDC28A-AS1, CCDC3, CCDC30, CCDC32, CCDC34, CCDC38, CCDC40, CCDC42, CCDC43, CCDC47, CCDC50, CCDC57,
CCDC59, CCDC6, CCDC61, CCDC66, CCDC69, CCDC7, CCDC71, CCDC71L, CCDC77, CCDC78, CCDC8, CCDC80, CCDC82, CCDC83, CCDC85B, CCDC85C, CCDC86, CCDC87, CCDC88A, CCDC88B, CCDC88C, CCDC9, CCDC90B, CCDC91, CCDC92,
CCDC93, CCDC97, CCDC9B, CCHCR1, CCL15, CCL15-CCL14, CCL16, CCL20, CCL26, CCL27, CCL5, CCM2, CCN1, CCN2, CCNA2, CCNB1, CCNB1IP1, CCNB2, CCNC, CCND1, CCND2, CCND3, CCNDBP1, CCNE1, CCNE2,
CCNF, CCNG1, CCNG2, CCNH, CCNI, CCNJ, CCNK, CCNL1, CCNL2, CCNP, CCNT1, CCNT2, CCNY, CCNYL1, CCP110, CCPG1, CCR4, CCRL2, CCS, CCSAP, CCSER2, CCT2, CCT3, CCT4, CCT5,
CCT6A, CCT6B, CCT7, CCT8, CD151, CD164, CD207, CD226, CD248, CD274, CD2AP, CD2BP2, CD300LG, CD302, CD320, CD33, CD3G, CD40, CD46, CD52, CD55, CD58, CD59, CD63, CD68,
CD69, CD7, CD72, CD74, CD83, CD8A, CD93, CD99, CD99L2, CDADC1, CDAN1, CDC123, CDC14A, CDC16, CDC20, CDC23, CDC25A, CDC25B, CDC25C, CDC26, CDC27, CDC34, CDC37, CDC37L1, CDC40,
CDC42, CDC42BPA, CDC42BPB, CDC42BPG, CDC42EP1, CDC42EP2, CDC42EP4, CDC42SE1, CDC42SE2, CDC45, CDC50A, CDC5L, CDC6, CDC7, CDC73, CDCA2, CDCA3, CDCA4, CDCA5, CDCA7, CDCA8, CDCP2, CDH1, CDH11, CDH15,
CDH17, CDH2, CDH24, CDHR2, CDHR3, CDHR5, CDIP1, CDK10, CDK11A, CDK11B, CDK12, CDK13, CDK15, CDK16, CDK17, CDK18, CDK19, CDK2, CDK2AP1, CDK2AP2, CDK4, CDK5, CDK5R1, CDK5RAP1, CDK5RAP2,
CDK5RAP3, CDK6, CDK7, CDK9, CDKAL1, CDKL1, CDKL3, CDKL4, CDKL5, CDKN1A, CDKN2AIP, CDKN2B, CDKN2C, CDKN2D, CDKN3, CDNF, CDON, CDPF1, CDR2, CDRT4, CDS1, CDS2, CDT1, CDV3, CDYL,
CEACAM16, CEBPA, CEBPB, CEBPE, CEBPG, CEBPZ, CEBPZOS, CECR2, CEL, CELA2A, CELF1, CELF2, CELF3, CELF5, CELF6, CELSR1, CELSR2, CELSR3, CEMIP, CEMIP2, CEMP1, CENATAC, CEND1, CENPA, CENPB,
CENPBD1P, CENPC, CENPF, CENPH, CENPI, CENPK, CENPL, CENPM, CENPN, CENPO, CENPP, CENPQ, CENPS, CENPS-CORT, CENPT, CENPU, CENPV, CENPW, CEP104, CEP112, CEP128, CEP131, CEP135, CEP162, CEP164,
CEP170, CEP170B, CEP19, CEP192, CEP20, CEP250, CEP290, CEP295, CEP350, CEP43, CEP44, CEP55, CEP57, CEP57L1, CEP63, CEP68, CEP70, CEP72, CEP76, CEP78, CEP83, CEP85, CEP89, CEP95, CEPT1,
CERK, CERS1, CERS2, CERS4, CERS5, CERS6, CERT1, CES1, CES2, CETN2, CETN3, CETP, CFAP119, CFAP161, CFAP184, CFAP20, CFAP210, CFAP221, CFAP251, CFAP298, CFAP298-TCP10L, CFAP36, CFAP410, CFAP418, CFAP43,
CFAP52, CFAP53, CFAP57, CFAP61, CFAP68, CFAP74, CFAP92, CFAP96, CFAP97, CFAP97D1, CFB, CFD, CFDP1, CFL1, CFL2, CFLAR, CFTR, CGGBP1, CGNL1, CHAC1, CHAC2, CHADL, CHAF1A, CHAF1B, CHAMP1,
CHCHD1, CHCHD10, CHCHD2, CHCHD4, CHCHD5, CHCHD6, CHCHD7, CHCT1, CHD1, CHD1L, CHD2, CHD4, CHD6, CHD7, CHD8, CHD9, CHDH, CHEK1, CHEK2, CHERP, CHGB, CHIC2, CHID1, CHKA, CHKB,
CHKB-CPT1B, CHLSN, CHM, CHML, CHMP1A, CHMP1B, CHMP2A, CHMP2B, CHMP3, CHMP4A, CHMP4B, CHMP4C, CHMP5, CHMP6, CHMP7, CHN1, CHN2, CHP1, CHP2, CHPF, CHPF2, CHPT1, CHRAC1, CHRD, CHRNA5,
CHRNB1, CHST10, CHST11, CHST12, CHST13, CHST14, CHST15, CHST2, CHST3, CHST7, CHSY1, CHTF8, CHTOP, CHUK, CHURC1-FNTB, CIAO1, CIAO2A, CIAO2B, CIAPIN1, CIB1, CIB2, CIBAR2, CIC, CIDEB, CIITA,
CILK1, CILP, CIMAP1B, CIMIP2C, CIMIP6, CINP, CIP2A, CIPC, CIRBP, CIROP, CIRSR, CISD1, CISD2, CISD3, CISH, CIT, CITED1, CITED2, CITED4, CIZ1, CKAP2, CKAP2L, CKAP4, CKAP5, CKB,
CKLF, CKLF-CMTM1, CKS1B, CKS2, CLASP1, CLASP2, CLASRP, CLBA1, CLCA4, CLCC1, CLCF1, CLCN2, CLCN3, CLCN4, CLCN5, CLCN6, CLDN1, CLDN11, CLDN12, CLDN14, CLDN15, CLDN16, CLDN19, CLDN23, CLDN6,
CLDN7, CLDND1, CLDND2, CLEC14A, CLEC16A, CLEC2B, CLEC2D, CLEC4G, CLGN, CLHC1, CLIC1, CLIC2, CLIC4, CLINT1, CLIP1, CLIP2, CLK1, CLK2, CLK3, CLK4, CLMN, CLN5, CLN6, CLN8, CLNS1A,
CLOCK, CLP1, CLPB, CLPP, CLPTM1L, CLPX, CLSPN, CLSTN3, CLTA, CLTB, CLTC, CLTCL1, CLU, CLVS1, CLYBL, CMAS, CMC1, CMC2, CMC4, CMIP, CMPK1, CMPK2, CMSS1, CMTM4, CMTM6,
CMTM7, CMTM8, CMTR1, CMYA5, CNBD2, CNBP, CNDP2, CNEP1R1, CNGA1, CNGA4, CNIH2, CNIH3, CNIH4, CNKSR3, CNN1, CNN2, CNN3, CNNM2, CNNM3, CNNM4, CNOT1, CNOT10, CNOT11, CNOT12, CNOT2,
CNOT3, CNOT4, CNOT6, CNOT6L, CNOT7, CNOT8, CNOT9, CNP, CNPPD1, CNPY2, CNPY3, CNPY4, CNST, CNTD1, CNTN4, CNTNAP2, CNTRL, CNTROB, COA1, COA3, COA4, COA5, COA6, COA7, COA8,
COASY, COBL, COCH, COG1, COG2, COG3, COG4, COG5, COG6, COG7, COG8, COIL, COL12A1, COL14A1, COL16A1, COL1A1, COL27A1, COL2A1, COL4A2, COL4A5, COL4A6, COL6A1, COL6A5, COL7A1, COL8A2,
COL9A2, COL9A3, COLEC11, COLGALT1, COMMD1, COMMD10, COMMD2, COMMD3-BMI1, COMMD4, COMMD5, COMMD6, COMMD7, COMMD8, COMMD9, COMT, COP1, COPA, COPB1, COPB2, COPE, COPG1, COPG2, COPRS, COPS2, COPS4,
COPS5, COPS6, COPS7A, COPS7B, COPS8, COPZ1, COQ10A, COQ10B, COQ2, COQ3, COQ4, COQ5, COQ6, COQ7, COQ9, CORO1B, CORO1C, CORO2A, CORO7, COTL1, COX10, COX11, COX14, COX15, COX16,
COX18, COX19, COX20, COX4I1, COX5A, COX5B, COX6A1, COX6B1, COX7A2, COX7A2L, COX7C, COX8A, COXFA4, CP, CPAP, CPB2, CPD, CPE, CPEB2, CPEB3, CPEB4, CPED1, CPLANE1, CPLANE2, CPLX1,
CPLX2, CPNE1, CPNE2, CPNE3, CPNE4, CPNE5, CPNE7, CPOX, CPPED1, CPQ, CPS1, CPSF1, CPSF2, CPSF3, CPSF4, CPSF4L, CPSF6, CPSF7, CPT1A, CPT1C, CPT2, CPTP, CPXM1, CR1L, CRABP2,
CRACR2B, CRADD, CRAMP1, CRAT, CRB1, CRB3, CRBN, CRCP, CREB1, CREB3, CREB3L4, CREB5, CREBBP, CREBL2, CREBRF, CREBZF, CREG1, CRELD1, CREM, CRHR1, CRIM1, CRIP1, CRIP3, CRIPAK, CRIPT,
CRISP1, CRISPLD1, CRISPLD2, CRKL, CRLF1, CRLF3, CRLS1, CROT, CRPPA, CRTAP, CRTC1, CRTC2, CRTC3, CRY1, CRY2, CRYAB, CRYBG1, CRYBG3, CRYGN, CRYL1, CRYM, CRYZL1, CS, CSAD, CSDE1,
CSE1L, CSF1R, CSF3, CSF3R, CSGALNACT1, CSGALNACT2, CSK, CSKMT, CSMD1, CSMD3, CSNK1A1, CSNK1D, CSNK1E, CSNK1G1, CSNK1G2, CSNK1G3, CSNK2A1, CSNK2A2, CSNK2B, CSPG4, CSPP1, CSRNP1, CSRNP2, CSRP1, CSRP2,
CST3, CSTB, CSTF1, CSTF2T, CSTF3, CSTPP1, CTBP1, CTBP2, CTBS, CTC1, CTCF, CTCFL, CTDNEP1, CTDP1, CTDSP1, CTDSP2, CTDSPL, CTDSPL2, CTF1, CTH, CTHRC1, CTIF, CTNNA1, CTNNA2, CTNNA3,
CTNNAL1, CTNNB1, CTNNBIP1, CTNNBL1, CTNND1, CTNS, CTPS1, CTR9, CTSA, CTSB, CTSC, CTSD, CTSH, CTSO, CTSS, CTSV, CTSZ, CTTN, CTTNBP2, CTTNBP2NL, CTU1, CTU2, CTXN1, CUEDC1, CUEDC2,
CUL1, CUL2, CUL3, CUL4A, CUL4B, CUL5, CUL7, CUL9, CUTA, CUTC, CUX1, CWC15, CWC22, CWC25, CWC27, CWF19L1, CWF19L2, CX3CL1, CXADR, CXCL1, CXCL16, CXCL2, CXCL3, CXCL5, CXCL8,
CXorf38, CXXC1, CXXC4, CXXC5, CYB561A3, CYB561D1, CYB561D2, CYB5A, CYB5B, CYB5D1, CYB5D2, CYB5R1, CYB5R3, CYB5R4, CYB5R5, CYBA, CYBC1, CYBRD1, CYC1, CYCS, CYGB, CYLD, CYP19A1, CYP1A1, CYP20A1,
CYP24A1, CYP26A1, CYP27A1, CYP27B1, CYP2E1, CYP2J2, CYP2S1, CYP2U1, CYP2W1, CYP3A43, CYP3A5, CYP46A1, CYP4F12, CYP4F2, CYP4F3, CYP4V2, CYP51A1, CYREN, CYRIB, CYSRT1, CYSTM1, CYTH1, CYTH2, CYTH3, CZIB,
D2HGDH, DAAM1, DAB1, DAB2, DAD1, DAGLA, DAGLB, DALRD3, DAO, DAP, DAPK1, DAPK3, DARS1, DARS2, DAXX, DAZAP1, DAZAP2, DBF4, DBF4B, DBI, DBN1, DBNDD1, DBNL, DBP, DBR1,
DBT, DCAF1, DCAF11, DCAF13, DCAF15, DCAF16, DCAF17, DCAF5, DCAF6, DCAF7, DCAF8, DCAKD, DCBLD2, DCDC2, DCK, DCLRE1A, DCLRE1B, DCLRE1C, DCP1A, DCP1B, DCP2, DCPH1, DCSTAMP, DCTD, DCTN1,
DCTN2, DCTN5, DCTN6, DCTPP1, DCUN1D1, DCUN1D2, DCUN1D3, DCUN1D4, DCUN1D5, DCXR, DDAH2, DDB1, DDHD1, DDHD2, DDI2, DDIAS, DDIT3, DDIT4, DDOST, DDR1, DDR2, DDRGK1, DDX1, DDX10, DDX11,
DDX17, DDX18, DDX19A, DDX19B, DDX20, DDX21, DDX23, DDX24, DDX25, DDX27, DDX31, DDX39A, DDX39B, DDX3X, DDX3Y, DDX42, DDX46, DDX47, DDX49, DDX5, DDX50, DDX51, DDX52, DDX54, DDX55,
DDX56, DDX59, DDX6, DDX60L, DEAF1, DECR1, DECR2, DEDD, DEDD2, DEF6, DEF8, DEFB1, DEFB133, DEGS1, DEK, DELE1, DEMA1, DENND10, DENND11, DENND1A, DENND1B, DENND1C, DENND2B, DENND3, DENND4A,
DENND4B, DENND4C, DENND5A, DENND5B, DENND6A, DENND6B, DENR, DEPDC1, DEPDC1B, DEPDC4, DEPDC5, DEPDC7, DEPP1, DERA, DERL2, DERPC, DESI1, DESI2, DET1, DEXI, DFFA, DGAT1, DGCR2, DGCR6L, DGCR8,
DGKA, DGKD, DGKE, DGKI, DGKQ, DGKZ, DGLUCY, DGUOK, DHCR24, DHCR7, DHDDS, DHFR, DHODH, DHPS, DHRS1, DHRS11, DHRS12, DHRS13, DHRS2, DHRS3, DHRS4, DHRS4L2, DHRS7, DHRS7B, DHRSX,
DHTKD1, DHX15, DHX16, DHX29, DHX30, DHX33, DHX34, DHX35, DHX36, DHX37, DHX38, DHX40, DHX57, DHX8, DHX9, DIABLO, DIAPH1, DIAPH3, DICER1, DIDO1, DIMT1, DIO1, DIP2A, DIP2B, DIP2C,
DIP2C-AS1, DIPK1A, DIPK2A, DIS3, DIS3L, DIS3L2, DISC1, DISP3, DIXDC1, DKC1, DKK1, DKK2, DKKL1, DLAT, DLC1, DLEU1, DLG1, DLG2, DLG3, DLG4, DLG5, DLGAP4, DLL1, DLL4, DLST,
DLX1, DLX2, DLX4, DLX6, DMAC2, DMAC2L, DMAP1, DMBX1, DMC1, DMD, DMGDH, DMRTC2, DMTF1, DMTN, DMWD, DMXL1, DMXL2, DNA2, DNAAF1, DNAAF10, DNAAF11, DNAAF3, DNAAF5, DNAAF6, DNAAF8,
DNAAF9, DNAH11, DNAH14, DNAH2, DNAI1, DNAI4, DNAI7, DNAJA1, DNAJA2, DNAJA3, DNAJA4, DNAJB1, DNAJB11, DNAJB12, DNAJB14, DNAJB2, DNAJB4, DNAJB9, DNAJC1, DNAJC10, DNAJC11, DNAJC13, DNAJC14, DNAJC16, DNAJC19,
DNAJC2, DNAJC21, DNAJC22, DNAJC24, DNAJC25, DNAJC25-GNG10, DNAJC27, DNAJC28, DNAJC3, DNAJC30, DNAJC4, DNAJC5, DNAJC6, DNAJC7, DNAJC8, DNASE1, DNASE1L3, DNASE2, DNASE2B, DNHD1, DNLZ, DNM1, DNM1L, DNM2, DNMBP,
DNMT1, DNMT3A, DNMT3B, DNPEP, DNPH1, DNTTIP1, DNTTIP2, DOC2B, DOCK1, DOCK11, DOCK2, DOCK4, DOCK5, DOCK6, DOCK7, DOCK8, DOHH, DOK1, DOK3, DOK4, DOK6, DOLK, DOLPP1, DONSON, DOP1A,
DORIP1, DOT1L, DPAGT1, DPCD, DPF2, DPH1, DPH3, DPH5, DPH6, DPH7, DPM1, DPM2, DPM3, DPP4, DPP8, DPP9, DPY19L1, DPY19L3, DPY19L4, DPY30, DPYD, DPYS, DPYSL2, DPYSL4, DPYSL5,
DQX1, DR1, DRAM1, DRAM2, DRAP1, DRC10, DRC11L, DRC12, DRC2, DRC3, DRC4, DRC8, DRC9, DRG1, DRG2, DROSHA, DSC2, DSCC1, DSCR4, DSCR8, DSE, DSG2, DSN1, DSP, DST,
DSTN, DSTYK, DTD1, DTD2, DTL, DTNA, DTNB, DTNBP1, DTWD1, DTWD2, DTX1, DTX3, DTX3L, DTX4, DTYMK, DUS1L, DUS2, DUS3L, DUS4L, DUSP1, DUSP10, DUSP11, DUSP12, DUSP13B, DUSP14,
DUSP16, DUSP19, DUSP21, DUSP23, DUSP28, DUSP3, DUSP5, DUSP6, DUSP7, DUSP8, DUSP9, DUT, DUXB, DVL1, DVL2, DVL3, DXO, DYM, DYNC1H1, DYNC1LI1, DYNC1LI2, DYNC2H1, DYNC2I1, DYNC2I2, DYNLL1,
DYNLL2, DYNLRB1, DYNLT1, DYNLT2, DYNLT2B, DYNLT4, DYRK1A, DYRK1B, DYRK2, DYRK3, DYSF, DZANK1, DZIP1, DZIP3, E2F1, E2F2, E2F3, E2F4, E2F5, E2F6, E2F7, E2F8, E4F1, EAF1, EAF2,
EAPP, EARS2, EBAG9, EBF4, EBLN1, EBNA1BP2, EBP, EBPL, ECD, ECE1, ECE2, ECH1, ECHDC1, ECHDC2, ECHS1, ECI1, ECI2, ECM1, ECPAS, ECSIT, ECT2, EDA, EDC4, EDEM1, EDEM2,
EDF1, EDRF1, EEA1, EED, EEF1A1, EEF1AKMT1, EEF1AKMT2, EEF1AKMT3, EEF1AKMT4, EEF1AKMT4-ECE2, EEF1B2, EEF1D, EEF1E1, EEF1E1-BLOC1S5, EEF1G, EEF2, EEF2K, EEF2KMT, EEFSEC, EEIG1, EEIG2, EEPD1, EFCAB11, EFCAB12, EFCAB13,
EFCAB14, EFCAB7, EFEMP2, EFHB, EFHC1, EFHC2, EFHD1, EFHD2, EFL1, EFNA1, EFNA2, EFNA3, EFNA4, EFNB1, EFNB2, EFR3A, EFR3B, EFTUD2, EGFL7, EGFR, EGLN2, EGLN3, EGR1, EGR3, EHBP1,
EHBP1L1, EHD1, EHD2, EHD4, EHF, EHHADH, EHMT1, EHMT2, EI24, EID1, EID2B, EIF1, EIF1AD, EIF1AX, EIF1AY, EIF1B, EIF2A, EIF2AK1, EIF2AK2, EIF2AK3, EIF2AK4, EIF2B1, EIF2B2, EIF2B3, EIF2B4

Transcription factor: CEBPD (CCAAT enhancer binding protein delta)
